Disease: retinitis pigmentosa 2
Species: Mus musculus
Database: Rat Genome Database disease ontology annotations
Description: A retinitis pigmentosa that has material basis in mutation in the RP2 gene on chromosome Xp11.3.
Identifier: DOID:0110415
Synonyms: RP2; RP2-RELATED CONDITION; RP2-RELATED DISORDERS
Parent terms: is a X-linked monogenic disease; is a retinitis pigmentosa
Evidence codes: IAGP association of genotype and phenotype; ISO sequence orthology

Genes annotated directly (2):
- Rp2 (retinitis pigmentosa 2 homolog): IAGP from MouseDO; ISO from CTD; ISO from OMIM; 1 more
- Arl3 (ADP-ribosylation factor-like 3): IAGP from MouseDO
